Organism: Homo sapiens
Source: Enrichr library lncHUB lncRNA Co-Expression
Set type: genes whose expression correlates most with the named gene across public RNA-seq samples
Resource: https://amp.pharm.mssm.edu/lnchub/

Genes (100):
OXLD1, KRTCAP2, GADD45GIP1, WDR18, DPM3, RPP21, MRPL12, MTX1, UBE2S, PGLS, POP7, ROMO1, YDJC, C1orf159, MRPL23, RPUSD1, MZT2B, MIF, EXOSC4, TMEM223, METTL26, BANF1, ZNHIT2, TIMM8B, MRPL55,
NUTF2, MCAT, CCDC124, LSM7, POLR2J, NDUFA3, BBLN, PRELID1, NDUFA7, UBE2L3, RPL35, NAA38, UBE2M, TRAPPC5, BOLA2B, ATP5F1D, BOLA3, MTFP1, HSPBP1, SCAND1, TMA7, OST4, BOLA2-SMG1P6, TARBP2, BOLA2,
PAM16, PCGF1, POLR2H, CTU1, SLC25A1, TMUB1, MRPL38, PRR7, SNRPA, THOC6, COPE, IER5L, MXD3, TMEM160, SSNA1, POLR2I, COX5B, MRPS26, NUDT14, AURKAIP1, TMEM258, NDUFB7, PPP1R14B, MRPS34, UQCR10,
TRPT1, MZT2A, C19orf53, RFXANK, COX8A, ZFPL1, ZNF205, CATSPERH, COX6A1, ATP5MF, NDUFA11, RPS15, NDUFS8, NOP16, TRIR, NICOL1, RUVBL2, NHP2, CCDC142, CIMIP2A, EMC6, TRIM39-RPP21, PPP1R35, ELOB, MRPL53

Set: MIF-AS1
